# autosomal recessive congenital ichthyosis 10

Organism: Drosophila melanogaster
Source: Alliance of Genome Resources disease annotations
Evidence codes: IEA electronic annotation

An autosomal recessive congenital ichthyosis characterized by generalized ichthyosis, moderade erythroderma, palmoplantar keratoderma and hypergranulosis that has material basis in homozygous mutation in the PNPLA1 gene on chromosome 6p21.

Associated genes (1):
- bmm (brummer): implicated via orthology, IEA based on PNPLA1 (Hsa), Pnpla1 (Mmu)

Identifier: DOID:0060719
Synonyms: ARCI10; Ichthyosis, PNPLA1-related; PNPLA1-RELATED CONDITION
Parent terms: is a autosomal recessive congenital ichthyosis
